Cone Monochromatism
Homo sapiens, Enrichr library GeDiPNet 2023

Set type: genes associated with a disease
Resource: http://gedipnet.bicnirrh.res.in/

Genes (9):
OPN1LW, PDE6H, PDE6C, CNGA3, OPN1MW, CNGB3, RPGR, ATF6, GNAT2
